Organism: Homo sapiens
Source: Enrichr library Rare Diseases AutoRIF Gene Lists
Set type: genes associated with a disease
Resource: https://amp.pharm.mssm.edu/geneshot/

Genes (70):
- CIC (capicua transcriptional repressor)
- STAM (signal transducing adaptor molecule)
- CDC50A (cell division cycle 50 P4-ATPase accessory subunit A)
- SERPINA1 (serpin family A member 1)
- ITCH (itchy E3 ubiquitin protein ligase)
- ABO (ABO, alpha 1-3-N-acetylgalactosaminyltransferase and alpha 1-3-galactosyltransferase)
- ABCG8 (ATP binding cassette subfamily G member 8)
- SLC10A2 (solute carrier family 10 member 2)
- CARM1 (coactivator associated arginine methyltransferase 1)
- HSPA8 (heat shock protein family A (Hsp70) member 8)
- CYP3A4 (cytochrome P450 family 3 subfamily A member 4)
- RELA (RELA proto-oncogene, NF-kB subunit)
- CD46 (CD46 molecule)
- BCL2L1 (BCL2 like 1)
- DCD (dermcidin)
- ABCC4 (ATP binding cassette subfamily C member 4 (PEL blood group))
- APOE (apolipoprotein E)
- CDC50B (cell division cycle 50 P4-ATPase accessory subunit B)
- ATP11A (ATPase phospholipid transporting 11A)
- EPCAM (epithelial cell adhesion molecule)
- ATP7A (ATPase copper transporting alpha)
- PKHD1 (PKHD1 ciliary IPT domain containing fibrocystin/polyductin)
- GAN (gigaxonin)
- VIP (vasoactive intestinal peptide)
- EPHX1 (epoxide hydrolase 1)
- RACK1 (receptor for activated C kinase 1)
- IL10 (interleukin 10)
- MOK (MOK protein kinase)
- CLDN1 (claudin 1)
- HCCS (holocytochrome c synthase)
- REN (renin)
- MARCHF6 (membrane associated ring-CH-type finger 6)
- ATP8B1 (ATPase phospholipid transporting 8B1)
- FGF19 (fibroblast growth factor 19)
- LGR5 (leucine rich repeat containing G protein-coupled receptor 5)
- RHO (rhodopsin)
- MARS1 (methionyl-tRNA synthetase 1)
- TJP2 (tight junction protein 2)
- NR1H4 (nuclear receptor subfamily 1 group H member 4)
- CFTR (CF transmembrane conductance regulator)
- ARC (activity regulated cytoskeleton associated protein)
- NPC1 (NPC intracellular cholesterol transporter 1)
- BAD (BCL2 associated agonist of cell death)
- POLE (DNA polymerase epsilon, catalytic subunit)
- VPS33B (VPS33B late endosome and lysosome associated)
- ABCB11 (ATP binding cassette subfamily B member 11)
- ATP11C (ATPase phospholipid transporting 11C (ATP11C blood group))
- APOA1 (apolipoprotein A1)
- RAB11A (RAB11A, member RAS oncogene family)
- ATP7B (ATPase copper transporting beta)
- APOB (apolipoprotein B)
- BAAT (bile acid-CoA:amino acid N-acyltransferase)
- MYO5B (myosin VB)
- ALB (albumin)
- SLCO1B3 (solute carrier organic anion transporter family member 1B3)
- LAMP2 (lysosome associated membrane protein 2)
- JAG1 (jagged canonical Notch ligand 1)
- CYP3A5 (cytochrome P450 family 3 subfamily A member 5)
- BCR (BCR activator of RhoGEF and GTPase)
- ATP8B2 (ATPase phospholipid transporting 8B2)
- STAT3 (signal transducer and activator of transcription 3)
- NOTCH2 (notch receptor 2)
- PGP (phosphoglycolate phosphatase)
- ABCC2 (ATP binding cassette subfamily C member 2)
- ABCB4 (ATP binding cassette subfamily B member 4)
- MARCO (macrophage receptor with collagenous structure)
- BAX (BCL2 associated X, apoptosis regulator)
- ABCB1 (ATP binding cassette subfamily B member 1)
- SLC2A1 (solute carrier family 2 member 1)
- SYVN1 (synoviolin 1)

Set: Cholestasis progressive familial intrahepatic 1
